Organism: Homo sapiens
Source: Probes & Drugs

Targets (15):
- GSK3A (glycogen synthase kinase 3 alpha): biochemical pActivity 7.52
- CCNA2 (cyclin A2): biochemical pActivity 7.0
- GSK3-BETA: biochemical pActivity 7.52
- GSK3B (glycogen synthase kinase 3 beta): inhibitor; biochemical pActivity 5.89
- PRKCG (protein kinase C gamma): biochemical pActivity 5.54
- NQO2 (N-ribosyldihydronicotinamide:quinone dehydrogenase 2): inhibitor; biochemical pActivity 5.9
- ILK (integrin linked kinase): inhibitor; biochemical pActivity 5.66
- PDXK (pyridoxal kinase): inhibitor; biochemical pActivity 5.91
- CDK9 (cyclin dependent kinase 9): cellular pActivity 7.1
- CDK5R1 (cyclin dependent kinase 5 regulatory subunit 1): biochemical pActivity 6.1
- PRKCB (protein kinase C beta): biochemical pActivity 5.54
- CDK2 (cyclin dependent kinase 2): biochemical pActivity 7.0
- CCNT1 (cyclin T1): cellular pActivity 7.1
- PIM1 (Pim-1 proto-oncogene, serine/threonine kinase): biochemical pActivity 5.7
- CDK5 (cyclin dependent kinase 5): biochemical pActivity 6.1

Compound: RO0271528-000
